Gene set: NCIH2122
Species: Homo sapiens
Database: Harmonizome dataset CCLE Cell Line Gene Expression Profiles
Set type: cell line
Association: gene-cell line associations by differential expression of gene across cell lines
Measurement: gene expression by microarray

High expression (258):
SMIM12, C1orf122, TMEM35B, PPP2R2C, CBR1, RSPO3, TRIM40, KRTCAP3, ADAM21, AP1S1, YRDC, SLC7A2, LOC100505664, TDP2, GPR135, TSACC, NAA20, MRPL24, AGFG1, SLC26A9, CIB1, IL27, NRG4, CATSPERB, COA6,
CARD14, ALDH3A1, PGD, NAMPT, SRXN1, SMOX, CLDN7, GDPD3, HKDC1, RPH3AL, EML2, CYP4F11, ETNPPL, NMB, ASPH, BPIFA2, MUC5AC, DMBT1, MKKS, MAFK, MANEAL, PANK3, PLAC4, DLST, CASP9,
FSTL4, MXD1, GSR, ANP32CP, GPX3, PPP1R3C, CYP4F2, HDDC3, SH2D1B, ACBD6, HYAL1, FAM110C, SMAD2, FAM81A, SLC7A11, TNPO1, DCTN6, ABCC2, NDUFAF1, ATP2C2, UBXN8, COASY, CBR3, ACOT13, S100A9,
FZD10, TREM1, BLOC1S4, HAL, MFF, KRT81, SLC16A14, SRGAP3-AS2, INSYN2A, LOC100506530, RORC, NECTIN4, PITX1, PITRM1, CLEC4GP1, TLR6, KYNU, KRT84, AKR1C1, COMTD1, HYKK, G6PD, SLC16A7, NUDT6, POLM,
FA2H, RNFT2, AKR1B10, AIFM2, STEAP4, RNF217, SLC16A3, HGSNAT, TRAPPC12, DHRS9, ATP11A, LINC00589, PPBP, RAET1E, TRMT10A, ABCB6, CASP8, OR2F2, ATP5ME, MTG1, ALOX12P2, SELENOI, FXYD4, ALDH3B1, TMEM92,
AVPI1, FECH, CPS1-IT1, TNFSF11, SH2D3A, MYO1E, TREML3P, PDE4D, SRA1, PSMG3, PNKD, CPLX2, LINC00323, MTF1, CCER1, LOC653160, ABCG1, LTA4H, CPS1, NMRAL2P, INSL4, CTBP2, NUDT17, ACP6, IL1A,
ALG14, FTL, RABGGTA, FASN, SLC6A6, PTP4A1, GPD2, HECTD1, CYSRT1, FIS1, CEACAM6, TYSND1, PTK6, TNFRSF10A, HLCS, SOX21, TTC22, PPIF, PPCDC, TMPRSS11D, SNAPC5, LINC00313, SIK1, COX6B2, SCEL,
DET1, FABP6, TMEM147, TMED3, HECW1, ANKRD16, BRWD1-AS1, TNFRSF10C, TRAF4, TMPRSS11E, FBXL13, CD36, SLC27A5, SLC22A5, TCP11L2, TUBGCP2, ECHS1, NIT1, DDX10, GLRX3, S100A14, NDUFS2, CCDC149, ABLIM1, MSMB,
RAB10, ANXA10, ZSCAN31, ENTPD3, WNT9B, CTSL, LRRC75A, KRT17, TMEM33, CHST5, GABRR3, COQ6, TXN, CYP24A1, PRKN, CCDC169, PDE3A, TFF1, NDUFS4, BLVRB, PTGES, GHITM, ATP5F1D, ZBTB20-AS1, MDH2,
FAM9B, SLC6A14, STN1, CGREF1, S100P, OAS1, UHMK1, APEH, SPINK5, IGFL1, SNHG28, TSPAN1, ST6GALNAC1, TC2N, DIS3L, MAP2K1, AWAT1, BUD23, SACK1A, PAQR5, LOC100507654, SYNE4, GGTLC1, NOSTRIN, GCOM1,
HPSE2, ZSCAN1, RHOV, SPRR3, SLC37A1, ANKMY1, RCCD1, SMOC1

Low expression (176):
ARL16, EDC4, TBX15, IQUB, SLC7A6OS, RANBP10, TMEM204, SPINDOC, EFCAB11, SLC7A6, TDP1, CXCL6, OR51B4, ZNF266, SNX31, PARP1, ZNF611, FAM76A, NFATC3, ARMC8, KIR2DL1, ZNF559, HIC1, TMEM235, IL10RA,
ZNF416, FLJ21369, PLA2G15, SRGAP2, FNDC1, TRAV5, ZNF814, UTP4, GORAB, LOC100506319, LOC646214, ZNF211, IFI6, CERS5, SUCO, ZNF250, ZNF600, WDR47, PABIR2, ZNF776, ZMAT4, ZFP1, FAM161B, OSTM1-AS1, FBXL12,
FGF7, ZFR2, ROM1, ST3GAL2, SYNPO2L, ZNF701, TRHDE, ZNF160, LOC100130856, POLR1A, ENKD1, KCNJ11, CNTN6, SLC66A2, LINC00466, LILRA1, ADGRF5, LINC00474, ZNF493, MNDA, ACOT6, MECP2, SOX14, MSI1, TCP11L1,
ZNF695, TNFSF12, COL19A1, GJA4, SENP5, ATP8B2, PNLIPRP3, ORM1, LSG1, PAK2, MAGEB6, CASP2, YEATS2, LARGE1, CUX2, CD2BP2, CASP8AP2, APLP1, CALHM4, GFI1, ZBTB18, CYTH4, KMT2E, INSIG1, MED26,
RETREG2, SCGB1D2, ABCA6, CLEC12B, ZNF625, PRPF39, ZNF155, SLC25A53, MAPK8IP3, COQ10A, PHLPP2, NPAT, WDR33, ABL2, ACTG1, GDI1, MS4A6E, HSDL1, ZNF599, LINC00421, APOC1P1, POPDC2, TRIM58, RCBTB2, PPP1R2,
NEBL, SAP130, SRPK2, MARCHF11, IGSF11-AS1, ERICH3, MICAL1, AOAH, CES5A, VPS4B, CYP17A1, DAO, CDK2, POU5F1P3, PODNL1, LOC286370, PER3, SLC35E4, ZNF490, MUTYH, MEAF6, KDM3A, FFAR4, PRMT7, KANK4,
NEXMIF, GIPC2, ZNF627, MTCL2, SQLE, MRTO4, SPATA31E1, C2CD5, PGRMC2, ZNF134, HOXC11, PSORS1C3, PCP4, ZNF331, ZNF468, ZNF200, SMIM29, OXGR1, UPF3A, SYT16, SEC22B, MAGEC3, ZNF70, OBP2B, GRIN3A,
ZMYM3
